Organism: Homo sapiens
Source: miEAA, GO Annotations indirect mature

microRNAs (5):
- hsa-miR-143-3p
- hsa-miR-4708-5p
- hsa-miR-502-5p
- hsa-miR-4770
- hsa-miR-6088

microRNA set: negative regulation of chemokine (C-X-C motif) ligand 9 production (GO:0035395)
